Relations of Homo sapiens CFAP68 in MSigDB transcription factor motif sets, through Pathway Commons

CFAP68 has its expression controlled by ATF2; CREB1; E4F1; ETV4; GABPA; GABPB2; LEF1; MAZ; NF1; SP1.